LINC01807
Homo sapiens, Enrichr library lncHUB lncRNA Co-Expression

Set type: genes whose expression correlates most with the named gene across public RNA-seq samples
Resource: https://amp.pharm.mssm.edu/lnchub/

Genes (100):
- AAMDC (adipogenesis associated Mth938 domain containing)
- AKR1B1 (aldo-keto reductase family 1 member B)
- ALAS1 (5'-aminolevulinate synthase 1)
- ALKAL2 (ALK and LTK ligand 2)
- AMHR2 (anti-Mullerian hormone receptor type 2)
- ANKDD1A (ankyrin repeat and death domain containing 1A)
- AS3MT (arsenite methyltransferase)
- ASB4 (ankyrin repeat and SOCS box containing 4)
- ASH2L (ASH2 like, histone lysine methyltransferase complex subunit)
- BORCS7-ASMT (BORCS7-ASMT readthrough (NMD candidate))
- C2CD2 (C2 calcium dependent domain containing 2)
- CCDC69 (coiled-coil domain containing 69)
- CIMIP2B (ciliary microtubule inner protein 2B)
- CLRN1 (clarin 1)
- CSDC2 (cold shock domain containing C2)
- CTSA (cathepsin A)
- CYB5B (cytochrome b5 type B)
- CYP11A1 (cytochrome P450 family 11 subfamily A member 1)
- CYP11B1 (cytochrome P450 family 11 subfamily B member 1)
- CYP11B2 (cytochrome P450 family 11 subfamily B member 2)
- CYP17A1 (cytochrome P450 family 17 subfamily A member 1)
- CYP21A2 (cytochrome P450 family 21 subfamily A member 2)
- DAND5 (DAN domain BMP antagonist family member 5)
- DHCR24 (24-dehydrocholesterol reductase)
- DHCR7 (7-dehydrocholesterol reductase)
- DLK1 (delta like non-canonical Notch ligand 1)
- EBP (EBP cholestenol delta-isomerase)
- EDA (ectodysplasin A)
- ELP1 (elongator acetyltransferase complex subunit 1)
- ERG28 (ergosterol biosynthesis 28 homolog)
- FAM43B (family with sequence similarity 43 member B)
- FATE1 (fetal and adult testis expressed 1)
- FDX1 (ferredoxin 1)
- FDXR (ferredoxin reductase)
- FLYWCH2 (FLYWCH family member 2)
- GRAMD1B (GRAM domain containing 1B)
- GRPEL1 (GrpE like 1, mitochondrial)
- GSTA1 (glutathione S-transferase alpha 1)
- GSTA3 (glutathione S-transferase alpha 3)
- GSTA4 (glutathione S-transferase alpha 4)
- HMGCR (3-hydroxy-3-methylglutaryl-CoA reductase)
- HSD3B2 (hydroxy-delta-5-steroid dehydrogenase, 3 beta- and steroid delta-isomerase 2)
- HSPE1 (heat shock protein family E (Hsp10) member 1)
- HSPE1-MOB4 (HSPE1-MOB4 readthrough)
- ING2 (inhibitor of growth family member 2)
- INHA (inhibin subunit alpha)
- KCNA4 (potassium voltage-gated channel subfamily A member 4)
- KCNK3 (potassium two pore domain channel subfamily K member 3)
- KLHDC8B (kelch domain containing 8B)
- LDLR (low density lipoprotein receptor)
- LILRB5 (leukocyte immunoglobulin like receptor B5)
- LONP1 (lon peptidase 1, mitochondrial)
- MAMSTR (MEF2 activating motif and SAP domain containing transcriptional regulator)
- MAP3K15 (mitogen-activated protein kinase kinase kinase 15)
- MC2R (melanocortin 2 receptor)
- MGARP (mitochondria localized glutamic acid rich protein)
- MMAB (metabolism of cobalamin associated B)
- MOB4 (MOB family member 4, phocein)
- MRAP (melanocortin 2 receptor accessory protein)
- MSMO1 (methylsterol monooxygenase 1)
- MVD (mevalonate diphosphate decarboxylase)
- MVK (mevalonate kinase)
- MYBPC3 (myosin binding protein C3)
- NAALAD2 (N-acetylated alpha-linked acidic dipeptidase 2)
- NDN (necdin, MAGE family member)
- NDUFC1 (NADH:ubiquinone oxidoreductase subunit C1)
- NR0B1 (nuclear receptor subfamily 0 group B member 1)
- NR5A1 (nuclear receptor subfamily 5 group A member 1)
- NRK (Nik related kinase)
- PAPSS2 (3'-phosphoadenosine 5'-phosphosulfate synthase 2)
- PEG3 (paternally expressed 3)
- PEX3 (peroxisomal biogenesis factor 3)
- PLBD2 (phospholipase B domain containing 2)
- POR (cytochrome p450 oxidoreductase)
- PPIF (peptidylprolyl isomerase F)
- PRKACA (protein kinase cAMP-activated catalytic subunit alpha)
- REXO1 (RNA exonuclease 1 homolog)
- RMDN2 (regulator of microtubule dynamics 2)
- SCARB1 (scavenger receptor class B member 1)
- SERPINA5 (serpin family A member 5)
- SGSH (N-sulfoglucosamine sulfohydrolase)
- SH3BP5 (SH3 domain binding protein 5)
- SIGLEC11 (sialic acid binding Ig like lectin 11)
- SIMC1 (SUMO interacting motifs containing 1)
- SLC41A3 (solute carrier family 41 member 3)
- SLC8B1 (solute carrier family 8 member B1)
- SMIM10L2A (small integral membrane protein 10 like 2A)
- SMIM10L2B (small integral membrane protein 10 like 2B)
- SNCG (synuclein gamma)
- SOAT1 (sterol O-acyltransferase 1)
- SRRM3 (serine/arginine repetitive matrix 3)
- STAR (steroidogenic acute regulatory protein)
- SULT2A1 (sulfotransferase family 2A member 1)
- TM7SF2 (transmembrane 7 superfamily member 2)
- TMEM120A (transmembrane protein 120A)
- TMEM52 (transmembrane protein 52)
- WHRN (whirlin)
- ZDHHC19 (zDHHC palmitoyltransferase 19)
- ZNF275 (zinc finger protein 275)
- ZNF836 (zinc finger protein 836)
